Organism: Homo sapiens
Source: Human Phenotype Ontology gene annotations

Genes with this phenotype in their diseases (1):
- KDM2B (lysine demethylase 2B): neurodevelopmental disorder with congenital cardiac defects and variable renal and ocular abnormalities (OMIM:621474, 1/8)

Phenotype: Fetal tachycardia
The number of beats per minute (bpm) of the fetal heart is above the upper limit of the normal for the gestational age. Fetal tachycardia is thus defined as a heart rate greater than 160-180 bpm.
Identifier: HP:6000264
Parent terms: is a Tachycardia; is a Abnormal fetal cardiovascular physiology
